Organism: Homo sapiens
Source: Rat Genome Database disease ontology annotations
Evidence codes: EXP inferred from experiment; IAGP association of genotype and phenotype

Genes annotated directly (1):
- SLC24A5 (solute carrier family 24 member 5): EXP from CTD; IAGP from ClinVar

Disease: Skin/Hair/Eye Pigmentation, Variation In, 4
Identifier: DOID:9001735
Parent terms: is a oculocutaneous albinism type VI; is a pigmentation disease; is a Skin Abnormalities
